# WP207 Nucleotide GPCRs

Organism: Mus musculus
Source: miEAA, miRWalk Pathways mature

microRNAs (4):
mmu-miR-128-3p, mmu-miR-27b-3p, mmu-miR-340-5p, mmu-miR-425-5p
